Organism: Mus musculus
Source: Gene Ontology annotations
Aspect: molecular function
Evidence codes: IEA electronic annotation; ISO sequence orthology; ISS sequence or structural similarity

Genes annotated directly (1):
- Hdac3 (histone deacetylase 3): enables, ISS; IEA; ISO

GO term: histone isonicotinyllysine deisonicotinylase activity
Catalysis of the reaction: N(6)-isonicotinyl-L-lysyl-[protein] + H2O = isonicotinate + L-lysyl-[protein].
Identifier: GO:0140229
Parent terms: is a histone modifying activity
